Set: antineoplastic
Species: Homo sapiens
Database: Harmonizome dataset GeneRIF Biological Term Annotations
Set type: biological term
Association: gene-biological term associations from literature-supported statements describing functions of genes
Measurement: association by literature curation

Genes (89):
MGMT, QSOX1, UGT1A1, MT-ATP6, CHRM3, PPARG, ERBB2, MVP, ESR2, RAD52, TOP2A, CCND3, TNFRSF10B, CDK5, KRAS, RB1, IGF1R, PTTG1, ESRP1, ABCB1, GJB1, SLCO1B3, IFNA1, MIR21, GAS7,
MKNK2, OCLN, WEE1, SKIL, SPHK1, MTOR, CYP2C8, XPC, VRK2, GSTP1, BIRC5, MIR199A1, NFE2L2, SLC16A1, MIR199A2, XIAP, MTHFR, PIK3CA, AICDA, TNFRSF10A, ABCG2, TP53, STAT3, ITGB1, CHEK1,
HGF, LGALS7, RHOB, HSP90AA1, BACH2, AKT1, RAF1, IFNB1, XRCC1, TLR8, VRK3, GJB2, PTX3, RHOA, XRCC6P2, TJP1, FLT3, EMILIN2, TLR7, LTF, SSTR2, NFKB1, EIF4EBP1, EGFR, MUC1,
LPA, NMNAT2, CCNB1, H2AX, FOXA1, VRK1, PSMB5, KITLG, DDB2, IGF1, PTEN, SMPD1, CDKN1A, MKNK1
